Idiopathic diffuse interstitial fibrosis
Homo sapiens, Enrichr library Rare Diseases AutoRIF Gene Lists

Set type: genes associated with a disease
Resource: https://amp.pharm.mssm.edu/geneshot/

Genes (111):
BRAF, MARCO, BDNF, IL10, TAT, SMAD3, DCTD, ABCA3, CD83, MTOR, MSN, KIT, SDR16C5, CYP2C19, TNN, CCR7, CCL4, CRP, RHO, SCD, NMS, CTSK, FPR1, UBC, SERPINH1,
NTS, CD68, TOP1, POLL, POLE, CXCL2, ICAM3, HLA-B, BLM, DLST, CD40, CD1C, EPCAM, ACE, SFTPC, TERT, S100A6, KL, ARPIN, PAM, MAL, C3, TBCB, SDC1, CCL18,
NUCLEOLIN, FEV, CBS, IL18, MIP, CXCL9, MGAM, CD34, NGF, CD1A, MUC1, PDGFB, HGF, POR, DLD, CD59, TOLLIP, CTNNB1, BAD, IL1R2, SERPINA3, ATM, MMP7, PCNA, REN,
EGFR, GIP, TFF3, SLCO4A1, CD4, CD163, PVR, CCL21, HLA-A, ICAM1, AIP, SFTPA2, NAGA, CXCL10, TLE5, CD151, BCR, TGFB1, MPO, MMP2, IL13, ECD, VEGFA, TNF, HP,
CD207, TSLP, SCGB1A1, ELL, PAH, MT1X, S100A12, S100A11, HAL, IL1RN, MSC
